MAK (Homo sapiens): relations recorded in curated interaction databases

MAK interacts with ANAPC11 (IntAct/BioGRID) [PMID 21988832]; APOD (IntAct/BioGRID) [PMID 32707033]; APP (BioGRID) [PMID 21244100, 21832049]; AR (IntAct) [PMID 16951154]; ATP5MF (IntAct/BioGRID) [PMID 32707033]; CDC37 (IntAct) [PMID 25036637]; CDK20 (IntAct/BioGRID) [PMID 21986944]; CILK1 (IntAct/BioGRID) [PMID 27173435]; CLU (IntAct/BioGRID) [PMID 32707033]; CNOT1 (IntAct/BioGRID) [PMID 32707033]; DCTN2 (IntAct/BioGRID) [PMID 32707033]; DNAH12 (IntAct/BioGRID) [PMID 32707033]; EIF2S1 (IntAct/BioGRID) [PMID 32707033]; EIF3E (IntAct/BioGRID) [PMID 32707033]; EIF3F (IntAct/BioGRID) [PMID 32707033]; EIF3L (IntAct/BioGRID) [PMID 32707033]; FBXO7 (BioGRID) [PMID 27503909]; FKBP5 (IntAct/BioGRID) [PMID 32707033]; FLG (IntAct/BioGRID) [PMID 27173435]; FZR1 (IntAct/BioGRID) [PMID 21986944]; HEXIM1 (BioGRID) [PMID 29845934]; KATNIP (IntAct/BioGRID) [PMID 26714646, 27173435, 32707033]; LARP7 (BioGRID) [PMID 29845934]; LRRC59 (IntAct/BioGRID) [PMID 32707033]; LTF (IntAct/BioGRID) [PMID 32707033].
MAK interacts with MCM3 (IntAct/BioGRID) [PMID 32707033]; MRPL14 (IntAct/BioGRID) [PMID 32707033]; MRPL38 (IntAct/BioGRID) [PMID 32707033]; MRPL39 (IntAct/BioGRID) [PMID 32707033]; MRPS23 (IntAct/BioGRID) [PMID 32707033]; MRPS27 (IntAct/BioGRID) [PMID 32707033]; MRPS34 (IntAct/BioGRID) [PMID 32707033]; MTA1 (IntAct/BioGRID) [PMID 32707033]; NCOA3 (IntAct) [PMID 16951154]; NDUFB7 (IntAct/BioGRID) [PMID 21988832]; NECTIN3 (IntAct/BioGRID) [PMID 26186194, 28514442, 33961781]; PPP2CB (IntAct/BioGRID) [PMID 21988832]; PRDX2 (IntAct/BioGRID) [PMID 27173435]; SERINC1 (IntAct/BioGRID) [PMID 21988832]; SLAMF7 (IntAct/BioGRID) [PMID 21988832]; SND1 (IntAct/BioGRID) [PMID 21988832]; VPS51 (IntAct/BioGRID) [PMID 32707033].
MAK is in a complex with AR (CORUM) [PMID 16951154]; NCOA3 (CORUM) [PMID 16951154].